Compound: ethisterone
Species: Homo sapiens
Database: DSigDB
Evidence: text mining of abstracts

Genes named with it (191):
- ABCA1: PMID 24423585, 22395444, 20056910, 20460146, 22582160, 21118677
- ABCG2: PMID 20538997, 24184213, 24900683, 23962445, 23353592, 23428312
- ACE: PMID 23907141, 23657592, 23657592, 21673834, 23259478, 21393357
- ACHE: PMID 23899792, 20851093, 22259603, 22453115, 21217887, 22088352
- ACKR5 (atypical chemokine receptor 5): PMID 21455109, 20884877, 23891515, 22323762, 21903878, 21816364
- ACSM3: PMID 23611838, 21212497, 21621668, 23099898, 23275070, 23579497
- ADAMTS13: PMID 20058209, 23715104, 23715104, 22529289, 22529289, 24106608
- AGT: PMID 20091487, 24875449, 20732682, 20458252, 24055001, 21292406
- AKR1B1: PMID 22047606, 20147518, 22509763, 21846139, 24471318, 21879948
- ALB (albumin): PMID 20179506, 23672211, 20190419, 22322966, 21799396, 19926822
- APEX1: PMID 24107251, 24059123, 24732879, 23813448, 20951653, 20951653
- APOBEC3B: PMID 23226408, 22100214, 22100214, 24836674, 21700883, 21135220
- APP: PMID 22076866, 22008266, 22008266, 21818973, 23948925, 23948925
- ARCN1: PMID 22108462, 22277996, 23272662, 23355648, 20522579, 21774702
- ARSA: PMID 22999983, 24191528, 21908986, 21730781, 22270739, 21965360
- ATM (ATM serine/threonine kinase): PMID 20139982, 22121227, 24651490, 24711086, 23058634, 23230274
- ATP1A3: PMID 22425985, 23620350, 25010148, 25010148, 21262836, 21844128
- ATP1B1: PMID 23301103, 21496090, 21496090, 19948819, 23916559, 20007714
- ATP6V0A2: PMID 21696742, 23225063, 23708214, 24413922, 24335817, 21902100
- ATP8A2: PMID 23301103, 23584019, 22054910, 21565156, 20740641, 19948819
- AURKB: PMID 21439765, 23940838, 20230774, 21998754, 21998754, 21441934
- AWAT2: PMID 22656673, 23025344, 23775457, 23012837, 21771716, 24607550
- BCL2: PMID 23876057, 19725066, 19539710, 21372840, 22395444, 20404535
- BDNF-AS: PMID 21184809, 22020324, 20637274, 21740813, 22386878, 23481915
- BEST1: PMID 20670611, 22359642, 19895558, 21667164, 20515474, 20502633
- BRCA1: PMID 24627757, 22304236, 23293602, 21441093, 21909479, 21548240
- CASP3: PMID 24523825, 19725066, 21811561, 22068683, 24502890, 22484331
- CAV3: PMID 23031836, 20828556, 20562527, 20562527, 24253048, 24253048
- CBL: PMID 23303868, 23261541, 24699405, 22711758, 20686116, 22704720
- CD4: PMID 23900386, 23235118, 22451932, 22135572, 20702780, 20070216
- CD86: PMID 21444914, 21267999, 24750442, 22174949, 22367266, 23428837
- CD8A: PMID 22179405, 23449791, 22135572, 22928088, 24240977, 24246691
- CDH2: PMID 21148309, 23061031, 23061031, 24615523, 23054081, 23562051
- CDK4: PMID 24786129, 22532528, 21801719, 21801719, 22326754, 22326754
- CDKN2A: PMID 20661011, 20661011, 24764711, 20153267, 21895773, 24618613
- CDT1 (chromatin licensing and DNA replication factor 1): PMID 20210722, 22039792, 22039792, 22320957, 20855528, 23558561
- CFB: PMID 21791044, 24988014, 24324870, 21555270, 22574946, 22846306
- COX8C: PMID 20526248, 21204859, 24331691, 23546724, 22726087, 23758953
- CSF2 (colony stimulating factor 2): PMID 23006805, 22422879, 23064593, 20345225, 24076588, 23230522
- CSH1: PMID 24124543, 23466468, 24361355, 22489701, 23907422, 24844147
- CXCL12: PMID 21140394, 23129313, 23393393, 23393393, 23391419, 22311941
- CXXC1: PMID 24327307, 20467349, 22836682, 21747923, 20804842, 23931057
- CYGB: PMID 20095918, 24309307, 21704073, 23127185, 21142269, 20668439
- CYLD (CYLD lysine 63 deubiquitinase): PMID 20853306, 24784347, 22146968, 20090973, 21277976, 20661865
- CYP2B6: PMID 22251775, 24351842, 21787672, 21787672, 24587216, 20417221
- CYP2C8: PMID 21962078, 20095918, 21151850, 20163825, 21879948, 23196355
- CYREN: PMID 20013275, 22357042, 22203699, 23883218, 21305603, 22383239
- DDR2: PMID 23130782, 24623234, 21090836, 22612848, 21329569, 23130675
- DECR1: PMID 22145029, 20560866, 23801924, 22982596, 24512078, 21098557
- DGCR: PMID 23111679, 23111679, 24009905, 24029139, 24308302, 23042811
- DHFR: PMID 24730604, 23933678, 20412060, 20956497, 22018000, 22878829
- DLD: PMID 22973078, 23724335, 20858062, 23849582, 23390924, 23493027
- EDN1: PMID 22804760, 21592229, 21554191, 22432031, 19289383, 23388476
- EGF: PMID 20809984, 22253912, 21287620, 23576001, 24106608, 22652636
- EGFR: PMID 24529684, 23341526, 20180588, 24873349, 21287620, 21719485
- ENO1: PMID 24728751, 20625886, 23031836, 24614515, 20091071, 21178285
- EPHB2: PMID 23549083, 23055509, 21508317, 20176048, 24677094, 23918927
- ERBB2: PMID 21791944, 21505821, 24698965, 24967392, 24451168, 20208134
- EREG: PMID 22659029, 23549083, 19821770, 19821770, 20809984, 21262040
- ESR1: PMID 22842721, 25034741, 21670959, 19951012, 21691901, 23161573
- F3: PMID 20458152, 23876750, 21668997, 20607451, 23109487, 24422475
- F9: PMID 23829491, 22767220, 21476976, 20833783, 23695402, 22261478
- FN1: PMID 22856639, 21406067, 24275095, 21130508, 20580428, 24142605
- FOXP3: PMID 23893810, 23080082, 20060852, 19919974, 23490285, 23226205
- GCG (glucagon): PMID 24828921, 24853156, 24073725, 22890305, 20582459, 20582459
- GCH1 (GTP cyclohydrolase 1): PMID 23583482, 24043508, 22738763, 21713199, 23933678, 23369945
- GCK (glucokinase): PMID 21788129, 22370955, 22370955, 19680799, 23849582, 23987245
- GGH: PMID 22037859, 24061773, 20459739, 23926408, 23161573, 24753496
- GINS1: PMID 21107705, 20407892, 24426311, 21811561, 23432111, 19946036
- GJA1: PMID 21955691, 21955691, 22611193, 22611193, 25020721, 25020721
- GNPTAB: PMID 20591841, 20111638, 20232254, 22988593, 23996009, 24654135
- GP1BB: PMID 23907189, 19709744, 21317883, 24172129, 21763422, 22940096
- GP6: PMID 22509411, 24529144, 23142249, 24045574, 21621464, 23860646
- GPX1 (glutathione peroxidase 1): PMID 19695911, 23334549, 20589292, 20380820, 23714077, 21281059
- H2AX: PMID 22487192, 21685513, 24271740, 23903043, 20094029, 20139982
- HBB: PMID 21556217, 21096508, 19641923, 21385985, 23833600, 23820655
- HFM1 (helicase for meiosis 1): PMID 21873979, 23907189, 21836640, 24743342, 20669935, 24025772
- HLA-DRB5: PMID 21337670, 21337670, 23185604, 20579217, 20579217, 22579560
- HLP: PMID 21142269, 21111934, 22101373, 21501604, 21787672, 21112752
- HMOX1: PMID 21879948, 24053860, 24553174, 20656217, 20656217, 20446774
- HNF1B: PMID 20378824, 20378824, 22193138, 22193138, 22193138, 21265802
- HPD: PMID 20013075, 19891700, 24121163, 20439462, 24391810, 24860818
- HRAS: PMID 21391995, 23049875, 24529684, 23258702, 23471846, 24067137
- HSD11B1: PMID 20801459, 23197842, 23328279, 21603009, 21233599, 22375126
- HSD17B6: PMID 22895028, 23589283, 22851452, 24956592, 23641245, 21098557
- HSPA4: PMID 23403255, 24060167, 23664914, 24030826, 20007714, 21592617
- HTT: PMID 23148019, 21179564, 20347882, 20416508, 21441583, 24038799
- ICAM1: PMID 21723637, 19915176, 22294843, 22294843, 20842530, 22046211
- ICOS: PMID 23080082, 23490285, 23451046, 22727980, 22286841, 20825955
- IFNA1: PMID 23398909, 22145029, 20644166, 23226205, 23685430, 21458658
- IFNG: PMID 19958312, 20413440, 20597929, 20644166, 19757192, 19757192
- IGFBP1 (insulin like growth factor binding protein 1): PMID 21846799, 23483175, 20862331, 22217530, 22217530, 20734204
- IGHV3-16: PMID 21303354, 21303354, 21897762, 20480820, 23244106, 24340601
- IGLL1 (immunoglobulin lambda like polypeptide 1): PMID 22402382, 23700202, 23199756, 21679373, 20390471, 23429680
- IGLL3P: PMID 20178610, 22085989, 21372098, 20858109, 24230926, 23292366
- IL10: PMID 19958312, 21669226, 23201254, 21631355, 23194071, 23080082
- IL13: PMID 19958312, 21261662, 20005087, 23815813, 19958302, 24338256
- IL1B: PMID 22323762, 19289383, 20080142, 22173715, 20101216, 24561313
- IL2: PMID 22231701, 22092995, 24419088, 21468021, 20096608, 20096608
- IL27: PMID 23314273, 23954130, 20597929, 24994897, 24994897, 21189271
- IL2RA: PMID 19919974, 22046211, 20096608, 21262836, 21977999, 22939904
- IL2RG: PMID 22430715, 24598534, 21980818, 24610337, 21195982, 22969765
- IL36G: PMID 21253828, 23476048, 23885404, 23885404, 24286519, 23850963
- IL4: PMID 23030850, 20147633, 21372840, 21791667, 23898038, 21777148
- IL6: PMID 23201254, 23953873, 24523825, 22222917, 24474467, 20060852
- INS (insulin): PMID 24444668, 21970064, 21911328, 20689148, 20579554, 20512045
- IRF6: PMID 22145029, 21584686, 24244019, 23691050, 22195037, 22826226
- ISYNA1: PMID 18986737, 20480820, 24340601, 21270268, 24556638, 23324953
- ITGB2: PMID 20561695, 23275626, 23784997, 21615896, 21421840, 22432031
- JUP (junction plakoglobin): PMID 23739186, 22645652, 24765515, 19404774, 21538021, 20532639
- KAT5: PMID 21972078, 23736379, 21427447, 20388041, 24679385, 23721855
- KDR: PMID 22466239, 24858102, 20080904, 24948267, 24948267, 19822031
- KIT: PMID 21325067, 21325067, 22566256, 23686805, 24152218, 21902100
- KRT6B: PMID 23633435, 23636593, 21709956, 23993706, 19826816, 23660312
- KSR1 (kinase suppressor of ras 1): PMID 21311932, 20212336, 21398294, 20571942, 23126594, 23651909
- LDHA: PMID 21575523, 20926967, 20949325, 21473847, 21929681, 20493946
- LEP (leptin): PMID 24086420, 22268446, 23506793, 24616164, 22464206, 23386726
- LIF: PMID 20101683, 20101683, 25101111, 25101111, 24743386, 23574351
- LNPEP: PMID 21111846, 21978056, 24698965, 21633500, 24009497, 20536124
- MAPK3: PMID 23562051, 24468059, 20141736, 20664934, 24513107, 22034921
- MMP2: PMID 22001844, 22001844, 21514435, 23521530, 22475041, 22475041
- MMP9: PMID 23292863, 21514435, 23490413, 20924326, 20016961, 21516345
- MPO: PMID 20441472, 22097722, 23762435, 24877838, 23334549, 22851452
- MRPL23: PMID 18986737, 20121219, 20980914, 22038354, 24418406, 20460891
- MSC: PMID 20956264, 24124603, 19919974, 23031836, 22554522, 20400753
- MSH2: PMID 21497085, 21972078, 21960445, 23226332, 20658644, 20858091
- MTR: PMID 21985076, 21584674, 23932398, 23286165, 23703749, 23070731
- MYC: PMID 20147518, 23260147, 22039300, 23178754, 24771642, 20018915
- NDUFA2: PMID 23341171, 22432031, 21275501, 22197557, 22970242, 20936114
- NELFCD: PMID 23255172, 23030850, 23070118, 23893810, 23778144, 22479415
- NFKB2: PMID 21372840, 22050747, 23695950, 22865918, 20196971, 21843629
- NLK: PMID 22767220, 24620241, 23737160, 22313999, 21519828, 21519828
- NLRP2 (NLR family pyrin domain containing 2): PMID 20807214, 23098432, 23098432, 22851427, 22851427, 22429909
- NONO: PMID 20600243, 23774135, 21677900, 21999690, 21123493, 21123493
- NPHS1: PMID 22035355, 24906870, 21369940, 20074011, 22216172, 20150534
- NR3C1 (nuclear receptor subfamily 3 group C member 1): PMID 20431047, 23416199, 23075705, 24949977, 23355259, 23466468
- NSG1: PMID 24908304, 21710574, 20226664, 24056969, 22996684, 24398788
- OPTN: PMID 21390036, 23618866, 24654564, 22568950, 24016775, 22919605
- PCNA: PMID 21889916, 21422291, 23093942, 20404535, 24361302, 24502890
- PDXP: PMID 24320457, 20471994, 20471481, 22198249, 19889963, 19889963
- PHETA1: PMID 24576760, 23125921, 22731402, 21508317, 23071697, 24179032
- PITX1: PMID 24127842, 23088844, 23876350, 21331754, 22535172, 24142605
- PLA2G7 (phospholipase A2 group VII): PMID 21698055, 24313641, 24313641, 21221825, 21221825, 22074435
- PLAT: PMID 22084129, 21573092, 21901943, 20833783, 21266104, 23308155
- PLCB4: PMID 23594470, 23436931, 23148247, 22300829, 22300829, 22300829
- PLXNA3: PMID 22609118, 20808008, 23685101, 20186096, 22973078, 21716616
- PNPLA3: PMID 24616164, 24240086, 23936666, 23664084, 21567464, 20662345
- POLD4: PMID 23192690, 21486799, 22395444, 22582160, 20036481, 23836897
- POMC: PMID 23271315, 20191296, 23386726, 25101007, 21918849, 21147096
- PON2: PMID 22859290, 21427447, 21365757, 20388041, 24679385, 23721855
- PPARG: PMID 24174364, 24726899, 21406067, 23582917, 20124729, 22287276
- PR@: PMID 22510485, 21791944, 22008488, 22516061, 21102489, 20551316
- PRDX1: PMID 23578310, 22749995, 23579315, 21224047, 24097943, 25009779
- PRDX2 (peroxiredoxin 2): PMID 20370293, 22331873, 23283973, 20013075, 20107515, 20155963
- PRL: PMID 24105799, 23948597, 22752770, 24603159, 22664046, 19937157
- PTEN: PMID 21294119, 24022303, 24766807, 21454064, 24447608, 24933515
- PTH: PMID 20950720, 19915387, 23440103, 23490309, 22329521, 22339716
- REG3A: PMID 20607265, 24272788, 21381608, 24653653, 22337502, 19857467
- RHO (rhodopsin): PMID 21693787, 22510976, 22886000, 23169993, 20719930, 22894504
- ROCK1 (Rho associated coiled-coil containing protein kinase 1): PMID 22149941, 20105660, 20060852, 20399167, 20150534, 24457043
- ROS1: PMID 21108829, 25009841, 22050747, 23347655, 23670910, 24039718
- RPS19: PMID 22469843, 21281784, 21328451, 21325051, 23746654, 21747824
- SERPINB2: PMID 21266104, 20822334, 20822334, 23308155, 21544979, 21660493
- SH3PXD2A: PMID 21964771, 22794166, 25027603, 22309495, 23903043, 19752158
- SIL1 (SIL1 nucleotide exchange factor): PMID 22238626, 23897544, 23232123, 22379576, 19656574, 22724017
- SIRT1: PMID 22238626, 24048020, 23298959, 22466239, 21315612, 21098725
- SLC22A3: PMID 23813186, 20586725, 23260147, 22753106, 24729089, 24865969
- SLC25A16: PMID 22166002, 21222624, 23306035, 24911290, 19681786, 19764908
- SLC25A20: PMID 20671146, 20603863, 22975802, 19886754, 21535933, 23761793
- SLC7A1: PMID 20190419, 22963793, 21345308, 23982811, 23728357, 23440862
- SMUG1: PMID 22872522, 23474637, 23672678, 20017002, 23998705, 21961805
- SOD1: PMID 23412497, 25084376, 23294897, 22219129, 22483108, 22589106
- STAT3: PMID 20876801, 20876801, 24173212, 24173212, 20018915, 21325051
- TACR2: PMID 23822165, 20032050, 20801137, 23391419, 24244665, 22287276
- TAF8: PMID 23300324, 23319444, 24191780, 24296168, 22720133, 20846959
- TARDBP: PMID 21905193, 21412723, 22735976, 20102522, 21450909, 25002999
- TAS2R62P: PMID 24874922, 24176881, 21548240, 23777706, 22121227, 23685462
- TCOF1: PMID 23061048, 24476079, 21461818, 24716831, 22554522, 22554522
- TLR2: PMID 23998736, 22178874, 23313844, 23576001, 20132814, 23619473
- TLR4: PMID 24669869, 24669869, 22858435, 22075093, 20505764, 22391561
- TLR9: PMID 22422879, 22084433, 20511275, 23490285, 21765852, 24714634
- TNF: PMID 22519767, 22161357, 21622765, 22303402, 20959386, 20874230
- TP53 (tumor protein p53): PMID 22431129, 24452927, 19914385, 22762987, 20479422, 22304236
- TRAPPC9: PMID 20702780, 24015777, 19911257, 22217804, 22829457, 22749995
- TSC1: PMID 21084240, 21441214, 20421993, 21920466, 21806334, 21146726
- TXN: PMID 22425208, 23579315, 23641245, 23231853, 23231853, 22484611
- VCAM1: PMID 20447702, 20447702, 20842530, 21385511, 22137570, 24529144
- VDR: PMID 23185927, 20692022, 23236317, 24491882, 24007655, 22079836
- VEGFA: PMID 22551886, 20637274, 22797069, 24955234, 23308155, 20016961
- VIPR1: PMID 22610132, 22928940, 20357091, 23357554, 22367266, 22872635
- VWF: PMID 20434223, 21781257, 24891215, 24891215, 20058209, 20058209
